# protein transmembrane transporter activity (GO:0008320)

Organism: Caenorhabditis elegans
Source: WormEnrichr library Coexpression Predicted GO Molecular Function 2018
Set type: genes predicted for the term from their co-expression with genes already linked to it

Genes (153):
psme-3, uba-5, exl-1, F09E5.3, rpl-13A, mai-2, dhs-29, rps-14, cyc-2.1, rps-9, let-60, agxt-1, hrg-4, ZK945.8, C47G2.3, R12E2.13, alkb-1, rab-6.1, arx-5, Y39G8B.1, pat-4, rpb-11, cpr-5, tag-344, rps-5,
coq-3, pgk-1, set-29, mpc-2, zip-3, C35E7.10, dpy-18, ndus-8, best-11, bpnt-1, rpl-30, eif-6, Y82E9BR.14, C27D6.11, alh-6, F37F2.2, tomm-20, gna-1, fog-3, ife-2, acsd-1, tin-13, F26A1.4, cri-3, aat-6,
C18H7.4, mps-3, cyn-5, rpl-35, R06C1.4, Y38H8A.4, rpl-37.2, pyp-1, sec-61.B, chw-1, cbs-2, snu-13, K09E4.1, sdhd-1, asg-1, csn-5, vha-1, mrps-6, rpl-23, ant-1.3, trpp-1, rps-27A, cht-4, C34C12.8, sec-61.G,
pph-4.1, mrps-7, cyn-2, anmt-2, Y71G12B.17, T02H6.11, mppa-1, etfa-1, garr-1, arx-7, mrpl-39, Y22D7AL.10, F37A4.5, Y71G12B.27, R07E4.3, snr-5, rps-29, mrpl-16, T27E9.2, swt-7, ubq-2, tba-4, Y54E10A.10, mev-1, C46G7.1,
rab-19, rfgp-2, bca-2, srf-3, pas-4, ife-1, nxt-1, tin-10, his-70, asb-2, F53C3.1, aqp-11, emg-1, dpm-1, Y48A6B.3, mpc-1, his-71, cyn-6, hut-1, tag-191, C01G10.7, guk-1, exc-9, cyn-1, kat-1,
dpy-11, hpo-18, F36H12.9, C14B9.10, rps-13, ttbk-2.1, pfn-2, Y53G8AR.8, daf-31, ZK970.8, natb-1, iscu-1, aprt-1, daf-22, sar-1, sod-2, mtss-1, fkb-2, drr-2, scrm-6, vha-9, cyn-3, ufc-1, snr-3, ZK354.2,
Y39G8C.2, asg-2, F49C12.12
